Phenmedipham
Homo sapiens, DSigDB

Evidence: ChEMBL activity

Targets (3):
- CYP3A4 (cytochrome P450 family 3 subfamily A member 4): Potency 25118.9 nM
- FAAH (fatty acid amide hydrolase)
- MAPK1 (mitogen-activated protein kinase 1): Potency 31622.8 nM
